Organism: Caenorhabditis elegans
Source: WormEnrichr library Coexpression Predicted GO Cellular Component 2018
Set type: genes predicted for the term from their co-expression with genes already linked to it

Genes (185):
abts-1, abts-3, acc-1, acc-4, acr-12, acr-19, acr-2, acr-9, alg-1, alr-1, amt-3, apa-2, apl-1, ast-1, avr-14, B0198.3, bam-2, C35D10.12, C56G2.4, cal-4, cdk-14, cdkl-1, ceh-17, ceh-24, ceh-31,
ceh-48, ceh-6, cfi-1, cha-1, che-12, che-2, che-3, cho-1, ckk-1, clh-2, cmk-1, ctbp-1, daf-19, daf-3, dat-1, dgk-1, dop-1, dop-2, dop-3, dop-5, dsh-1, dyc-1, dyf-6, dyn-1, egl-2,
egl-30, exc-7, F47G4.4, feh-1, fmi-1, ftt-2, gar-1, gar-2, gar-3, gcy-18, gcy-8, gid-2, glc-3, glc-4, glr-1, gpa-7, grdn-1, hlb-1, hlh-30, hot-1, hot-4, hpk-1, ida-1, ift-81, inpp-1,
ins-1, jac-1, jkk-1, jmjd-3.1, jnk-1, kin-20, kin-29, klc-2, klp-11, klp-13, lad-2, ldb-1, lev-1, lev-10, lgc-38, lgc-39, lgc-4, lgc-46, lgc-55, lgc-56, lgc-57, lgc-58, lim-4, lim-9, lron-14,
magi-1, mapk-15, mec-17, mec-3, mec-4, mec-7, mpz-1, nab-1, ncx-4, nhr-3, nlg-1, nmr-1, npr-16, npr-18, npr-3, odr-2, osm-10, osm-5, pag-3, pcdr-1, pef-1, plx-2, pros-1, ptl-1, ptp-1,
qui-1, rab-3, rhgf-2, rig-3, sad-1, sax-3, scd-2, seb-3, sem-4, ser-2, shw-1, sma-9, sng-1, sol-1, sulp-1, sup-12, sup-37, svh-5, syd-2, syd-9, syg-1, syg-2, tba-5, tbb-4, tbc-16,
tbc-8, tmc-1, trk-1, tsp-7, ttx-1, twk-13, twk-17, twk-30, twk-43, twk-48, tyra-2, tyra-3, ubc-17, unc-1, unc-10, unc-103, unc-104, unc-115, unc-17, unc-18, unc-25, unc-30, unc-4, unc-46, unc-51,
unc-58, unc-6, unc-73, unc-77, unc-79, unc-80, unc-86, vab-3, zag-1, zfh-2

Gene set: neurotransmitter receptor complex (GO:0098878)
